Organism: Caenorhabditis elegans
Source: WormEnrichr library GO Biological Process AutoRIF Predicted zscore
Set type: genes predicted for the term from their co-expression with genes already linked to it

Genes (200):
rgs-1, ugt-60, Y47H9C.14, rab-7, pqn-18, lin-59, trx-1, T19C3.4, pac-1, Y69H2.1, ldb-1, egl-19, dpy-22, T18D3.6, ncx-3, R12E2.11, ptp-4A2, asd-2, elt-3, scm-1, srlf-15, gldi-7, jph-1, nnt-1, T28F4.1,
arx-3, mix-1, egl-30, ace-3, nhr-40, snf-11, T13H5.1, wht-1, C05E11.7, sem-4, let-381, clip-1, daf-1, C04F12.8, unc-70, iff-2, dgk-2, zfp-3, sos-1, inx-17, M117.1, Y39E4B.6, F33G12.6, pxf-1, C04E7.3,
ptp-3, agr-1, nsy-1, osta-2, svop-1, F52G3.1, Y42A5A.1, C35E7.4, K09F5.6, lin-26, W09D6.5, nhr-4, rgs-6, epg-9, vha-2, W06H8.6, magu-2, elt-6, hmr-1, ncl-1, uig-1, clc-5, che-3, bam-2, apd-3,
twk-49, cwp-4, T24B8.4, syd-2, nhr-100, Y67D8C.9, daf-16, unc-73, dmd-7, F47G9.4, F57A8.1, F57G12.1, mec-6, csnk-1, gid-2, cmd-1, C56G2.15, din-1, aex-3, F39C12.1, gcy-34, C05E11.3, C36E6.2, nhr-31, unc-76,
cwn-2, vab-9, let-19, sto-4, dsh-1, C16H3.3, rsbp-1, T14B1.1, F14B8.6, acy-1, T06D8.2, fos-1, magu-4, dlk-1, unc-1, C54G4.7, T05F1.11, twk-18, C33D9.6, pqn-89, ttbk-7, tsp-15, rga-5, let-526, C34F6.9,
T15B12.1, vha-3, miz-1, inx-1, pmk-1, R06A10.5, F32D8.11, casc-3, R10E11.6, F54E4.3, ric-3, apb-1, lido-15, C02B10.3, eat-16, C45G9.15, F52H2.1, nex-4, nhl-3, ZC487.1, gar-3, dpy-21, R06A10.4, svh-2, dhcr-7,
vab-3, C53C7.5, lit-1, F36D4.4, C17H11.6, pptr-1, vha-8, F26F12.3, F44D12.2, bgal-1, sup-37, crtc-1, bicd-1, mef-2, C48E7.6, apl-1, F53A10.2, R08D7.7, C14H10.2, F54C9.14, B0286.1, spv-1, nmtn-1, M02E1.1, C05D11.13,
nhr-19, cnb-1, lst-2, twk-13, epc-1, ags-3, unc-83, grk-1, pqn-80, F23C8.13, egl-9, C14B4.2, pros-1, mgl-1, cdgs-1, obr-3, nhr-1, F13C5.5, cls-1, enu-3.1, math-41, ptb-1, C34B4.4, fkh-9, gldi-4

Set: positive regulation of protein complex assembly (GO:0031334)
